Curated gene-disease associations, DisGeNET
Organism: Homo sapiens
Each line gives the genes, then the name.

NDUFAF6 -> MITOCHONDRIAL COMPLEX I DEFICIENCY, NUCLEAR TYPE 17
NDUFAF3 -> MITOCHONDRIAL COMPLEX I DEFICIENCY, NUCLEAR TYPE 18
FOXRED1 -> MITOCHONDRIAL COMPLEX I DEFICIENCY, NUCLEAR TYPE 19
NDUFS8 -> MITOCHONDRIAL COMPLEX I DEFICIENCY, NUCLEAR TYPE 2
ACAD9 -> MITOCHONDRIAL COMPLEX I DEFICIENCY, NUCLEAR TYPE 20
NUBPL -> MITOCHONDRIAL COMPLEX I DEFICIENCY, NUCLEAR TYPE 21
NDUFA10 -> MITOCHONDRIAL COMPLEX I DEFICIENCY, NUCLEAR TYPE 22
NDUFA12 -> MITOCHONDRIAL COMPLEX I DEFICIENCY, NUCLEAR TYPE 23
NDUFB9 -> MITOCHONDRIAL COMPLEX I DEFICIENCY, NUCLEAR TYPE 24
NDUFB3 -> MITOCHONDRIAL COMPLEX I DEFICIENCY, NUCLEAR TYPE 25
NDUFA9 -> MITOCHONDRIAL COMPLEX I DEFICIENCY, NUCLEAR TYPE 26
MTFMT -> MITOCHONDRIAL COMPLEX I DEFICIENCY, NUCLEAR TYPE 27
NDUFA13 -> MITOCHONDRIAL COMPLEX I DEFICIENCY, NUCLEAR TYPE 28
TMEM126B -> MITOCHONDRIAL COMPLEX I DEFICIENCY, NUCLEAR TYPE 29
NDUFS7 -> MITOCHONDRIAL COMPLEX I DEFICIENCY, NUCLEAR TYPE 3
NDUFB11 -> MITOCHONDRIAL COMPLEX I DEFICIENCY, NUCLEAR TYPE 30
TIMMDC1 -> MITOCHONDRIAL COMPLEX I DEFICIENCY, NUCLEAR TYPE 31
NDUFB8 -> MITOCHONDRIAL COMPLEX I DEFICIENCY, NUCLEAR TYPE 32
NDUFA6 -> MITOCHONDRIAL COMPLEX I DEFICIENCY, NUCLEAR TYPE 33
NDUFV1 -> MITOCHONDRIAL COMPLEX I DEFICIENCY, NUCLEAR TYPE 4
NDUFS1 -> MITOCHONDRIAL COMPLEX I DEFICIENCY, NUCLEAR TYPE 5
NDUFS2 -> MITOCHONDRIAL COMPLEX I DEFICIENCY, NUCLEAR TYPE 6
NDUFV2 -> MITOCHONDRIAL COMPLEX I DEFICIENCY, NUCLEAR TYPE 7
NDUFS3 -> MITOCHONDRIAL COMPLEX I DEFICIENCY, NUCLEAR TYPE 8
NDUFS6 -> MITOCHONDRIAL COMPLEX I DEFICIENCY, NUCLEAR TYPE 9
BCS1L, TTC19 -> MITOCHONDRIAL COMPLEX III DEFICIENCY, NUCLEAR TYPE 1
TTC19 -> MITOCHONDRIAL COMPLEX III DEFICIENCY, NUCLEAR TYPE 2
UQCRB -> MITOCHONDRIAL COMPLEX III DEFICIENCY, NUCLEAR TYPE 3
UQCRQ -> MITOCHONDRIAL COMPLEX III DEFICIENCY, NUCLEAR TYPE 4
UQCRC2 -> MITOCHONDRIAL COMPLEX III DEFICIENCY, NUCLEAR TYPE 5
CYC1 -> MITOCHONDRIAL COMPLEX III DEFICIENCY, NUCLEAR TYPE 6
UQCC2 -> MITOCHONDRIAL COMPLEX III DEFICIENCY, NUCLEAR TYPE 7
LYRM7 -> MITOCHONDRIAL COMPLEX III DEFICIENCY, NUCLEAR TYPE 8
UQCC3 -> MITOCHONDRIAL COMPLEX III DEFICIENCY, NUCLEAR TYPE 9
ATP6 -> MITOCHONDRIAL COMPLEX V (ATP SYNTHASE) DEFICIENCY, MITOCHONDRIAL TYPE 1
ATPAF2 -> MITOCHONDRIAL COMPLEX V (ATP SYNTHASE) DEFICIENCY, NUCLEAR TYPE 1
ATP5F1E -> MITOCHONDRIAL COMPLEX V (ATP SYNTHASE) DEFICIENCY, NUCLEAR TYPE 3
ATP5F1A -> MITOCHONDRIAL COMPLEX V (ATP SYNTHASE) DEFICIENCY, NUCLEAR TYPE 4
ATP5F1D -> MITOCHONDRIAL COMPLEX V (ATP SYNTHASE) DEFICIENCY, NUCLEAR TYPE 5
MGME1 -> MITOCHONDRIAL DNA DEPLETION SYNDROME 11
